# FOSL1 (FOS like 1, AP-1 transcription factor subunit)

Organism: Homo sapiens
Source: ChEA3 tissue library, urinary
Content: genes co-expressed with the factor in samples of this tissue

Co-expressed genes (300):
AXL, OXTR, LY6K, NKX6-3, INSYN2B, PNMA5, RBM24, UAP1, RNF182, GAGE2A, COTL1, MOK, NXF2B, TPM3, RPL10P15, AC012512.1, UNC93B5, AC016708.2, USP7, UNC93B2, AC008268.2, CAP2, RNASEH1P2, NEK2P4, BRF2,
SF3B4, VENTXP5, TUBB6, DAQB-143M3.10, GPAT2, ARHGEF2, GAGE12J, WNT5B, FAM167A, MARCHF4, RP11-388K12.3, SLC25A24P2, LMNA, RP11-125O5.2, VIM, NF1P8, CLEC2L, MED15P8, DTNBP1, AC009237.17, AC009238.7, RP11-543P15.1, RSU1P1, MAGEA10, FGF5,
MKX, PHLDA1, RP11-433A19.2, HMSD, EPHA2, PHF19, MAGEA1, SLCO1B7, RWDD4P2, TEAD4, SNRPGP2, HDGF, RP11-159J3.1, NXF2, TDRD9, PARP4P1, CKAP2L, COMMD1, SNRPEP6, HMGA1P1, GPR3, GNRHR2P1, TMPRSS15, TUBA1C, RUMY3,
ESX1, IQGAP3, ABC13-47488600E17.1, CTB-60B18.15, MAGEA5P, TYMS, PLPBP, CTAG2, HSPA8P1, RP5-961K14.1, MAP4K4, ATP5MC1P4, AC108463.2, AFAP1, MAGEA6, RP4-613B23.5, MCUR1, SERTAD2, CCDC85B, RP11-281P11.1, ATP5F1AP2, NOL7, SAP25, RP11-321N4.5, ELF4,
CYP4F27P, RP11-466G12.2, RFLNA, ANKRD33B, ACTB, SAGE1, RP11-512M8.5, EFHD2, EHD1, PRUNE1P1, MSANTD3, MAP3K14, IL13RA2, TMEM185B, SAP130, EIF4A1P4, IL31RA, KIRREL3, AC018738.2, SUMO1P3, C11orf68, RP11-109L13.1, DAMA-236L13.20, ACTN4, PEA15,
AC006011.4, FAM178B, PSMD2, TM4SF1, SMG5, IGFBPL1, AC073610.5, THBS2, RAB3B, SLCO1B3, BMAL2, DRAP1, MTCO1P42, UBE2SP1, MAMLD1, MED15P4, FHP1, FMN2, HMGA1, RPL39P5, RP11-549A6.1, HSPA8, HJURP, RP11-474G23.1, C2orf69P3,
APOBEC3B, CCN1, CAVIN1, TP53TG3E, C5orf58, ZBTB2, GRAMD4P8, AC009237.16, ARTN, IL37, EMP1, IMP4, MYBL1, DPP9, RASA3, SHC1, AK5, USP14, CRTC2, CENPIP1, FZD2, NUP153, PRDM8, RPSAP53, AC090498.1,
DAW1, ACTBP1, B4GALNT1, RP11-831H9.11, RP11-453D16.2, SLC43A3, TUBB8B, RANBP9, TULP3, AC254952.1, NBPF6, RPL36AP45, DEK, CT45A5, ODAD2P1, LGALS1, SRGAP2D, GPR39, LLFOS-48D6.2, FJX1, AIFM2, MAGEA3, TMEM186, RP11-702C7.1, KLF16,
SYDE1, SLCO1B1, LDHAP4, ERLIN2, RP11-302M6.4, ETV5, SMCO2, KRT18P40, FLNC, NTSR1, PFN1, PTPN20CP, SEH1L, EMP3, UBQLN4, MSLNL, CUL4A, AC002398.9, GS1-124K5.12, RP11-248C1.4, CTB-60B18.6, RP11-381E24.1, CDV3, TGM2, RP11-234B24.6,
KIF13A, SLC38A12, PPP1R18, ALG3, RP11-545J16.1, RP11-589F5.4, POLR3C, HPSE, CMTM1, CTB-63M22.1, CLCF1, SH2D5, CT45A10, NTF6G, CKS1B, PLAUR, CLMP, YES1, LRP8, CDCA8, MYOD1, LMNB2, KCNQ5, PLIN3, ZC3H7A,
SPIRE1, PMM2, SNX18P7, LIF, MBOAT1, CGB8, UBAP2L, BTN1A1, ZFP57, RP11-315O8.1, AC138035.3, DAP3, XXBAC-B562F10.12, NRIP3, SMPD4, SERPINB8, TOMM34, PFDN2, RAB35, CT45A1, FBLN2, RRS1, TICAM1, CRY1, HPCAL1,
AC243687.1, RP11-134E15.2, HLA-W, PLEC, AC114776.1, C10orf55, OR4F2P, RRP9, C17orf67, FGFR1, PAK2, FSD1, RP11-496I2.5, CLEC16A, FLNA, TUBA1B, BCAR1, GPRC5A, RP11-680G24.4, DUSP12, KIAA1549L, RFX8, POLRMTP1, RNASEH1P1, PRR16
